Organism: Mus musculus
Source: Gene Ontology annotations
Aspect: molecular function
Evidence codes: IEA electronic annotation; ISO sequence orthology; ISS sequence or structural similarity

Genes annotated directly (1):
- Sirt1 (sirtuin 1): enables, ISS; IEA; ISO

GO term: histone decrotonylase activity, NAD-dependent
Catalysis of the reaction: H2O + N6-(2E)-butenoyl-L-lysyl-[histone] + NAD+ = 2''-O-(2E)-but-2-enoyl-ADP-D-ribose + L-lysyl-[histone] + nicotinamide.
Identifier: GO:0160012
Synonyms: NAD-dependent histone decrotonylase activity
Parent terms: is a histone decrotonylase activity; is a NAD-dependent protein decrotonylase activity
